positive regulation of cell cycle process
Bos taurus, Gene Ontology annotations

Any process that increases the rate, frequency or extent of a cellular process that is involved in the progression of biochemical and morphological phases and events that occur in a cell during successive cell replication or nuclear replication events.

Identifier: GO:0090068
Parent terms: is a regulation of cell cycle process; is a positive regulation of cell cycle
Regulates: positively regulates cell cycle process
Child terms with annotated genes: positive regulation of nuclear cell cycle DNA replication (3); positive regulation of centrosome duplication (3); positive regulation of cytokinesis (24); positive regulation of DNA endoreduplication (2); positive regulation of meiotic nuclear division (7); positive regulation of mitotic nuclear division (23); positive regulation of sister chromatid cohesion (7); positive regulation of centriole replication (10); positive regulation of mitotic centrosome separation (2); positive regulation of chromosome segregation (11); positive regulation of G0 to G1 transition (1); positive regulation of mitotic cell cycle spindle assembly checkpoint (6); positive regulation of cell cycle phase transition (55); positive regulation of meiotic cell cycle process involved in oocyte maturation (2); positive regulation of mitotic DNA damage checkpoint (1); positive regulation of mitotic nuclear envelope disassembly (1); positive regulation of chromosome separation (17); positive regulation of spindle assembly (3)
Aspect: biological process
Evidence codes: IEA electronic annotation; ISS sequence or structural similarity

Genes annotated directly (4):
- CEP120 (centrosomal protein 120): involved in, IEA
- NUDT16 (nudix hydrolase 16): involved in, IEA; ISS
- PRMT6 (protein arginine methyltransferase 6): involved in, IEA
- RCC1 (regulator of chromosome condensation 1): involved in, IEA

Further genes annotated to more specific terms (132):
- A0A3Q1M862
- A0AAA9SSU7
- ADAM17 (ADAM metallopeptidase domain 17)
- AIF1 (allograft inflammatory factor 1)
- ANAPC11 (anaphase promoting complex subunit 11)
- ANAPC5 (anaphase promoting complex subunit 5)
- ANAPC7 (anaphase promoting complex subunit 7)
- ANKRD17 (ankyrin repeat domain 17)
- ARF6 (ADP ribosylation factor 6)
- ATAD5 (ATPase family AAA domain containing 5)
- ATRX (ATRX chromatin remodeler)
- AURKB (aurora kinase B)
- BIRC5 (baculoviral IAP repeat containing 5)
- BTC (betacellulin)
- BUB1 (BUB1 mitotic checkpoint serine/threonine kinase)
- CCDC15 (coiled-coil domain containing 15)
- CCND1 (cyclin D1)
- CCND2 (cyclin D2)
- CCND3 (cyclin D3)
- CCNE2 (cyclin E2)
- CD28 (CD28 molecule)
- CDC14B (cell division cycle 14B)
- CDC20 (cell division cycle 20)
- CDC23 (cell division cycle 23)
- CDC25A (cell division cycle 25A)
- CDC25B (cell division cycle 25B)
- CDC25C (cell division cycle 25C)
- CDC42 (cell division cycle 42)
- CDC73 (cell division cycle 73)
- CDK4 (cyclin dependent kinase 4)
- CENPV (centromere protein V)
- CEP295 (centrosomal protein 295)
- CNPY4 (canopy FGF signaling regulator 4)
- CPSF3 (cleavage and polyadenylation specific factor 3)
- CSPP1 (centrosome and spindle pole associated protein 1)
- CUL3 (cullin 3)
- CXCR5 (C-X-C motif chemokine receptor 5)
- DBF4 (DBF4 zinc finger)
- DBF4B (DBF4 zinc finger B)
- DMRT1 (doublesex and mab-3 related transcription factor 1)
- DRD2 (dopamine receptor D2)
- DRD3 (dopamine receptor D3)
- DTL (denticleless E3 ubiquitin protein ligase homolog)
- DYNC1H1 (dynein cytoplasmic 1 heavy chain 1)
- DYNC1LI1 (dynein cytoplasmic 1 light intermediate chain 1)
- E2F7 (E2F transcription factor 7)
- E2F8 (E2F transcription factor 8)
- ECT2 (epithelial cell transforming 2)
- EDN1 (endothelin 1)
- EIF4G1 (eukaryotic translation initiation factor 4 gamma 1)
- EREG (epiregulin)
- FBXO5 (F-box protein 5)
- FEN1 (flap structure-specific endonuclease 1)
- FGF10 (fibroblast growth factor 10)
- G3X834
- GEN1 (GEN1 Holliday junction 5' flap endonuclease)
- GIPC1 (GIPC PDZ domain containing family member 1)
- IGF1 (insulin like growth factor 1)
- IGF2 (insulin like growth factor 2)
- IL1B (interleukin 1 beta)
- KAT2B (lysine acetyltransferase 2B)
- KAT5 (lysine acetyltransferase 5)
- KIF14 (kinesin family member 14)
- KIF20B (kinesin family member 20B)
- KLHL18 (kelch like family member 18)
- KMT2E (lysine methyltransferase 2E (inactive))
- LOC100126230 (JY-1)
- LRP5 (LDL receptor related protein 5)
- LSM10 (LSM10, U7 small nuclear RNA associated)
- LSM11 (LSM11, U7 small nuclear RNA associated)
- MACROH2A1 (macroH2A.1 histone)
- MAD1L1 (mitotic arrest deficient 1 like 1)
- MAP10 (microtubule associated protein 10)
- MAP3K20 (mitogen-activated protein kinase kinase kinase 20)
- MAPK15 (mitogen-activated protein kinase 15)
- MBLAC1 (metallo-beta-lactamase domain containing 1)
- MTBP (MDM2 binding protein)
- NCAPG (non-SMC condensin I complex subunit G)
- NCAPG2 (non-SMC condensin II complex subunit G2)
- NDC80 (NDC80 kinetochore complex component)
- NPM1 (nucleophosmin 1)
- NPM2 (nucleophosmin/nucleoplasmin 2)
- NSFL1C (NSFL1 cofactor)
- NSMCE2 (NSE2 (MMS21) homolog, SMC5-SMC6 complex SUMO ligase)
- NUP62 (nucleoporin 62)
- OOEP (oocyte expressed protein)
- PAF1 (PAF1 homolog, Paf1/RNA polymerase II complex component)
- PAGR1 (PAXIP1 associated glutamate rich protein 1)
- PDGFRB (platelet derived growth factor receptor beta)
- PKP3 (plakophilin 3)
- PKP4 (plakophilin 4)
- PLK1 (polo like kinase 1)
- PLK4 (polo like kinase 4)
- POC1B (POC1 centriolar protein B)
- PPP1R35 (protein phosphatase 1 regulatory subunit 35)
- PRDM9 (PR domain containing 9)
- PRKCE (protein kinase C epsilon)
- PTGS2 (prostaglandin-endoperoxide synthase 2)
- RAD18 (RAD18 E3 ubiquitin protein ligase)
- RAD21 (RAD21 cohesin complex component)
- RAD51AP1 (RAD51 associated protein 1)
- RAD51B (RAD51 paralog B)
- RAD51C (RAD51 paralog C)
- RB1 (RB transcriptional corepressor 1)
- RGCC (regulator of cell cycle)
- RHOA (ras homolog family member A)
- ROCK2 (Rho associated coiled-coil containing protein kinase 2)
- RPTOR (regulatory associated protein of MTOR complex 1)
- RRM1 (ribonucleotide reductase catalytic subunit M1)
- RRM2 (ribonucleotide reductase regulatory subunit M2)
- SACK1D (scaffolding CK1 anchoring protein D)
- SASS6 (SAS-6 centriolar assembly protein)
- SIRT2 (sirtuin 2)
- SKA1 (spindle and kinetochore associated complex subunit 1)
- SKA3 (spindle and kinetochore associated complex subunit 3)
- SLF1 (SMC5-SMC6 complex localization factor 1)
- SLF2 (SMC5-SMC6 complex localization factor 2)
- SMC2 (structural maintenance of chromosomes 2)
- SMC4 (structural maintenance of chromosomes 4)
- SPAG5 (sperm associated antigen 5)
- SPAST (spastin)
- SSTR5 (somatostatin receptor 5)
- STIL (STIL centriolar assembly protein)
- STOX1 (storkhead box 1)
- SVIL (supervillin)
- TAS1R2 (taste 1 receptor member 2)
- TBX2 (T-box transcription factor 2)
- TPR (translocated promoter region, nuclear basket protein)
- UBXN2B (UBX domain protein 2B)
- VPS4B (vacuolar protein sorting 4 homolog B)
- WNK1 (WNK lysine deficient protein kinase 1)
- XRCC3 (X-ray repair cross complementing 3)
